GO term: mitotic cytokinetic process
Species: Homo sapiens
Database: Gene Ontology annotations
Description: Any cytokinetic process that is involved in mitotic cell cycle.
Identifier: GO:1902410
Parent terms: is a cytokinetic process; is a mitotic cell cycle process; part of mitotic cytokinesis
Child terms with annotated genes: midbody abscission (24); assembly of actomyosin apparatus involved in mitotic cytokinesis (3); mitotic cleavage furrow formation (2); mitotic cleavage furrow ingression (1)
Aspect: biological process
Evidence codes: IBA biological aspect of ancestor; IMP mutant phenotype

Genes annotated directly (2):
- CNTROB (centrobin, centriole duplication and spindle assembly protein): involved in, IMP PMID:16275750; IBA
- KLHDC8B (kelch domain containing 8B): involved in, IMP PMID:20107318; IMP PMID:22988245; IMP PMID:23713010; IBA

Further genes annotated to more specific terms (30):
VPS4A, CHMP5, IQGAP1, CHMP4B, ARF1, IQGAP3, CHMP1B, CHMP1A, CEP55, SPART, MTMR3, CHMP2A, VPS4B, CHMP6, RHOA, CHMP3, PLK1, PDCD6IP, MTMR4, KIF20A, ZFYVE19, IST1, CHMP7, AURKB, CHMP4BP1,
CHMP2B, IQGAP2, CHMP4C, MITD1, CHMP4A
